microRNA set: neurotrophin TRK receptor signaling pathway (GO:0048011)
Species: Mus musculus
Database: miEAA, GO Annotations indirect mature

microRNAs (53):
mmu-miR-335-3p mmu-miR-466i-3p mmu-miR-34b-5p mmu-miR-541-5p mmu-miR-706 mmu-miR-344d-3p mmu-miR-150-5p mmu-miR-466n-3p mmu-miR-694 mmu-miR-24-3p mmu-miR-17-5p mmu-miR-142a-5p mmu-miR-466d-3p mmu-miR-129-1-3p mmu-miR-875-3p mmu-miR-3964 mmu-miR-129-2-3p mmu-miR-1896 mmu-miR-190a-5p mmu-miR-669m-3p mmu-miR-344e-3p mmu-miR-467g mmu-miR-410-3p mmu-miR-149-5p mmu-miR-30e-5p
mmu-miR-297b-3p mmu-miR-758-3p mmu-miR-3087-3p mmu-miR-466l-3p mmu-miR-15a-5p mmu-miR-5127 mmu-miR-3110-5p mmu-miR-5125 mmu-miR-466a-3p mmu-miR-3085-3p mmu-miR-3474 mmu-miR-374b-5p mmu-miR-329-3p mmu-miR-9-5p mmu-miR-466e-3p mmu-miR-3064-5p mmu-miR-340-5p mmu-miR-181b-5p mmu-miR-7b-5p mmu-miR-181a-5p mmu-miR-221-3p mmu-miR-503-5p mmu-miR-425-5p mmu-miR-362-3p mmu-miR-297a-5p
mmu-miR-26a-5p mmu-miR-3470a mmu-miR-1927
